Organism: Homo sapiens
Source: ChEA3 tissue library, retina
Content: genes co-expressed with the factor in samples of this tissue

Co-expressed genes (300):
KIN, FRA10AC1, EFHC1, SEPTIN7P2, ZNF445, CTD-2554C21.2, ZNF826P, SMIM8, RP11-504P24.3, ZNF891, ZBTB8B, USP33, ZNF527, XKR4, NEK5, ZBTB8A, CCDC90B, AC024560.3, POLR1HASP, ZNF793, ZNG1F, CEP43, ZCCHC4, ODF2L, PLEKHA5,
EP400P1, CCDC144NL, INTU, METTL6, RPP14, USP15, ABHD18, ZC3H8, RP5-994D16.11, DTWD1, C3orf62, ATP6AP1L, HIBCH, MCPH1, RP11-111M22.2, DNAH12, PGBD2, FAR2P1, THAP6, AP4S1, AP006285.1, AP006285.2, ELAPOR1, B4GALNT2, ZNF37BP,
RP11-484L7.2, ERI1, ZNF286B, RP5-1198O20.5, IRAK1BP1, DNTTIP2, C2orf92, DBT, MCM9, RP11-551L14.4, ADAT2, PXYLP1, COX18, FIRRM, ARL10, ANKRD45, BMS1P1, PCDHA4, ZNF675, FAM221A, LCN15, LRRD1, ZNF37A, SUCLG2P4, GPALPP1,
RP11-10O17.1, MTCYBP14, RPS6KA5, GATAD1, ZNF493, NFX1, CFAP69, RP11-497H16.7, HMGN5, ZNF273, KLF8, CRIPAK, ZSCAN30, ALG11, ZNF66, ACBD7, RPL23AP82, TBCK, SFXN2, SLC5A9, CDIN1, ZNF391, ZDHHC15, ORC4, KLRG1,
DRC8, ANKRD20A4P, INSL6, CFAP74, ZKSCAN3, ZNF519, ZNF383, ADH4, GTF2IP12, REL, ZNF585A, OR7A5, CDK4P1, PDE11A, ESYT3, FAM228B, INKA2, ASB3, CHMP1B2P, SHISA9, CLLU1, USP8, CFAP70, ZNF665, GTF2IRD2,
RP11-64D22.1, SLC25A40, TPH2, IGSF22, SPRYD4, TCEANC2, TMC2, ZNF620, SPATA17, F2RL3, RGS13, CMSS1, SCIMP, KPNA5, TOGARAM2, KANSL1L, TECRL, GALR1, CYB5R4, GSTM2, TAMM41, HEMK1, EYA3, FAM106A, OAZ3,
ZNF766, C12orf56, MTHFD2L, FPGT-TNNI3K, ASPA, PLIN5, XRCC2, RBM28, IGFL2, PRRG3, CCDC144BP, RP11-157L3.11, ERVW-1, THUMPD1, SLCO4C1, CLN5, NXNL2, GOLGA2P11, FAM227A, TRAPPC3L, GAPT, LST1, CIBAR2, MGAT4C, ZNF431,
FSIP2, ZC3H11D, COG6, PGM5P2, KCTD19, TMPRSS12, DELEC1, ZNF471, VNN3P, CSPG4P12, ANKRD36BP2, CYP46A1, EPB41L4A, CLEC2D, TSPAN19, FGF13, CFAP251, CORIN, GK5, MRPS31P5, STRC, OR11A1, PCDHB1, PDE3B, ANKLE1,
XAF1, HELB, SLC3A1, ZNF571, ATP5F1AP10, RNF8, BEST3, SHISAL2A, MTERF1, MGAT4EP, SPP2, CCDC122, FLVCR1, TRPV3, HNRNPA1P54, PDZD9, SCML4, TMEM213, POU2AF1, LHFPL5, CYP3A5, UNC80, IKZF3, ACSM2B, LCLAT1,
ACSBG1, RNF115, SPMIP5, ZNF630, MMAA, CPN2, NBPF1, TMEM236, SLC14A2, PDE10A, LRRC57, FBXO40, KRABD5, LINS1, AL023806.1, PRDM14, ZNF19, PARP15, SYCP1, APOL4, PLG, RP11-153M7.3, TSEN2, ANKRD20A3P, SPATA6L,
MYLK3, VTCN1, ZNF480, FBXW12, RP11-15G8.1, KIAA1328, ARHGEF38, CYP1A2, CCDC38, NBPF9, HTR3B, VPS13B, RP11-147I3.1, MTRFR, RP11-536C10.3, MBD5, LETM2, LINC02898, ZC3H12D, LECT2, ABCB4, ZNF788P, ITK, LILRA2, AL596220.1,
POTEI, AKR7L, L2HGDH, SLC35E3, ACKR2, FAM153B, SLC35A3, HINFP, WFDC11, CCDC144A, DYNAP, CYSLTR1, MX2, RP11-402K9.1, CACNA1A, MYCBPAP, LRCH3, CDH8, RP5-1000K24.2, UGGT2, CCDC30, TIGD1, HYAL4, TMEM212, CDC20B

Transcription factor: TERF1 (telomeric repeat binding factor 1)
